artery smooth muscle contraction
Homo sapiens, Gene Ontology annotations

A process in which force is generated within smooth muscle tissue, resulting in a change in muscle geometry. This process occurs in the artery. Force generation involves a chemo-mechanical energy conversion step that is carried out by the actin/myosin complex activity, which generates force through ATP hydrolysis. The artery is a vessel carrying blood away from the heart.

Identifier: GO:0014824
Parent terms: is a tonic smooth muscle contraction; is a vascular associated smooth muscle contraction
Aspect: biological process
Evidence codes: IDA direct assay; IEA electronic annotation; IMP mutant phenotype; TAS traceable author statement

Genes annotated directly (5):
- CD38 (CD38 molecule): involved in, IEA
- EDN1 (endothelin 1): involved in, TAS PMID:1725334; IDA PMID:8982507; IEA
- EDN2 (endothelin 2): involved in, IDA PMID:8982507
- EDNRA (endothelin receptor type A): involved in, IMP PMID:8982507
- HTR2A (5-hydroxytryptamine receptor 2A): involved in, IEA

Shown not to apply (1):
- EDN3 (endothelin 3): involved in, IDA PMID:8982507
